Gene set: LS 180
Species: Homo sapiens
Database: Harmonizome dataset Klijn et al., Nat. Biotechnol., 2015 Cell Line Gene Expression Profiles
Description: Human, Caucasian, colon, adenocarcinoma, colorectal, cell line. Morphology: epithelial; Species: human, Caucasian female 58 year old; Tissue: colon; Tumor: adenocarcinoma, colorectal. (BRENDA Tissue and Enzyme Source Ontology, BTO_0001609)
Set type: cell line
Association: gene-cell line associations by differential expression of gene across cell lines
Measurement: gene expression by RNA-seq

High expression (613):
MUC3B, FCGBP, MUC6, MUC3A, LOC113230, VDR, TNS4, DGKQ, MLEC, EPHB3, C10orf95, GTF2A2, CSTF2, SLC12A2, CAPN15, CLCN3, SNORD88C, HNRNPAB, TRABD2A, NRARP, CES3, SPTAN1, TRAF7, PRXL2B, NSMF,
STAMBPL1, TOE1, SPTBN1, AIFM3, GCC2, SOX9, HSPD1, TRIM2, CLUH, MUC12, C10orf95-AS1, LETM1, IVD, ETS2, GREB1L, LCOR, NCKIPSD, LINC01311, APEH, HSP90AA4P, CHST5, CEMIP, PLCB3, NPDC1, FAT1,
FHIP1B, ZNF816-ZNF321P, ZNF321P, LOC391322, KCNQ1, SYNCRIP, SCLY, LOC100505870, ATP1B1, PMPCA, MSH4, EPHB2, CASP6, NCLN, PDZD8, GCAT, TRIM54, C9orf152, MINK1, ALDH1B1, LGALS4, WDR90, CNNM3, STAB2, TMEM52,
SLC25A39, BDH1, DNAJC11, PDXK, ASIC1, ZDHHC3, HIRA, C19orf48P, TTC19, MT1E, AJM1, ZMYND15, RREB1, NOS3, CC2D1A, B4GALNT4, TELO2, TNFRSF11A, ZNF511, TNRC6B, ARHGAP27P1, GMDS, LARGE2, LOC100507373, SIM2,
METTL26, EPPK1, SNHG9, BCKDHB, TPPP, UBE2F-SCLY, MMEL1, GAK, BMP4, TUFM, RGMB-AS1, GLCE, STT3B, TNK2, ATP2C2, PNPO, RSPH1, ARHGEF10L, THRA, ATP5F1D, TSPOAP1-AS1, CTBP2, ARHGAP44, NOX1, MISP,
PDE12, PTGES2, EPB41L2, ABCA2, ADAP1, MRPL16, CEP170B, DYNLT2, NOXO1, MARS2, AKAP1, RNF43, HDAC10, TTLL12, TLN2, CLCN2, ATG9B, CXCL16, ACADVL, IDE, MICALL2, REPIN1, SERINC5, FBXL6, CACNB2,
MIR4453, AHCYL2, NMU, CPNE7, DGAT1, AGAP1, CCNI2, YWHAH-AS1, FBRSL1, MIR4653, DUS1L, APOBR, CNNM4, CHRNB1, TNFSF9, PROZ, CHDH, SNORC, SUPT4H1, CRACR2B, ZFP36L2, NOP14, ARVCF, PFKL, CCNP,
ZNRF3, SMPD2, CYP2S1, SNORD88B, TPRN, VIL1, AKAP8, GAS6-AS1, LYG1, AXIN2, GREP1, NAA38, SEC16A, LRP4, RNF126, DTX2P1-UPK3BP1-PMS2P11, PLEKHJ1, SNHG4, NBEAL2, IL17RB, LOC100506248, TMEM238, CANT1, CHTF18, HSD11B2,
SPHK2, SLC25A10, SNORD58B, FAAH, ENGASE, GLYCTK, FAM131B, NOL6, ERN2, DNM1P35, ETHE1, GUCY2C, PKDREJ, TRABD, SNORD103A, CAMKK1, TBL3, PRR15L, DLL4, NPRL3, IBA57, PLPP2, GPR35, GLS2, SATB2,
SLC25A22, MSLN, KCNQ4, SLC37A1, MRPS2, PLEKHM1P1, LOC171391, RNF19B, SRPK1, NKD1, IP6K2, SAPCD2, ZNF562, SIGIRR, PLXNB1, KHK, RPL23AP64, PREP, LAD1, HECTD3, CARM1, CDK10, LRP4-AS1, SNHG10, EFNA3,
NOTCH1, SLC19A1, TMEM63A, DDX39B, CASK, NCR3LG1, NCOR1, CBX8, RPL17, CDHR5, MYO19, FBXW5, LOC399900, PLEKHH1, LOC143666, MROH6, TRMU, SH3D19, AK1, TNFSF13, ZBTB7A, FUT2, SPNS2, MRPS34, TMEM45B,
ANO7, ABHD17C, LOC728975, CDC42BPG, ATP6V1G2-DDX39B, HNRNPL, RPS6KA1, MYO5B, API5, EME2, ARHGAP32, NOLC1, ATP8B1, WDR36, PODXL2, TCF20, MIR3176, SNORD60, MYL5, BLTP2, CGREF1, STUB1, NBL1, ABR, CARNMT1,
SURF6, ECT2, DNAH6, TRAP1, DFFB, CYB561D2, NT5DC3, ABHD2, POU2F1, TACC2, INF2, FERMT1, MICOS10-NBL1, MIR4453HG, RPS6KA4, LAGE3P1, ZDHHC11B, NAB1, PTPRB, SNORD50B, CLUHP3, FBXL8, CAMSAP3, FGFBP3, DVL1,
OSBP, PILRB, TONSL, CASKIN1, ITGA6, RRP1B, CTDP1, PDSS1, ACBD5, MST1R, C1orf159, SAMD1, ZNF169, NUCLEOLIN, CYB5D1, KCNQ1OT1, SIGMAR1, WDR6, PIGL, ARHGEF16, PTMA, PRR5-ARHGAP8, LOC100132272, ANO9, TUBGCP6,
ZDHHC6, TFR2, MLXIPL, SACK1H, UNC13B, SLC16A1, PELI1, ABHD11, OTUD3, ACHE, ITPR2, TSC22D1, SNORA17A, RGS12, AGMAT, MYBBP1A, IFRD2, TMEM54, PHRF1, MRM3, RELCH, GPD1, ARHGEF19, LRRC75A, RHOU,
ZBED3, SETD6, ECHS1, SNORD58C, RDH13, SNHG19, TCF25, E2F8, ANKRD10-IT1, SNORA17B, PCYT2, SLC2A4, SPON1, MARCHF8, MCAT, LOC100128979, TRPM2, GATAD2A, KEAP1, MYO1D, PGAM5, PCSK7, MYH15, LOC730081, HOOK1,
SH3BGRL2, KLF5, NOSTRIN, NLE1, PTBP1, CFAP44, MYO18A, TUSC2, GLB1L2, MCRIP2, CCNO, HSPA4L, EPB41L4B, GFUS, SRRM2, FCSK, TNFRSF10C, MYCL, LOC100507395, FAM120A, FZD5, RANBP2, MON1A, PAQR8, RETSAT,
EFNA4, SF3B3, GOLGA2P5, SGPP2, SLC33A2, SIAE, GUK1, PAQR4, CRYBG1, ADGRE5, OSBPL5, PAK6, HNF1A, DHX15, EHF, SLCO4A1, CLDN7, SLC52A2, GATD1, ATP5IF1, SNORD12, SIRT7, PPIL6, SNORD99, MTHFD2L,
LRRC45, MAMDC4, MMP15, TIMCC, INO80, RHOT2, RNF208, LLGL2, SLC44A4, ABCB8, SNORD18B, FBXO31, RNF123, ZKSCAN3, NAPRT, PKP2, STAT6, POLG, ELAC2, NUP50, ADGRL1, KLHL17, PIK3C2B, NDOR1, MNT,
TNK1, ROCK2, PASK, ITPK1, ATP8A1, MIR1227, HNRNPM, TWNK, GJC2, PPARA, FOXRED1, CDK12, SLC35A3, AIFM2, NOC2L, EIF5A, SH3BP2, AQP6, COX18, EEPD1, C2orf72, RBM47, SNORD1C, C11ORF48, STPG3,
RCC1, PREB, NADK, RGS14, LOC93622, TRAF5, ABHD14B, LRP6, SPPL2B, SYNGR2, TMPPE, PPP1R16A, TRIM7, DQX1, PHLPP1, SERPINB1, ANKRD23, KLHDC4, CFAP157, CS, MIR4721, BTNL9, LINC00115, MIR4315-2, LOC100288152,
CIAO2B, GUF1, PICK1, TGFBRAP1, SNORA71C, CALML4, AP1S3, NOL9, SLC10A5, LIME1, F12, TNFSF12-TNFSF13, LILRB3, PLS1, SNORD89, BRI3BP, ACER2, SELENOW, STPG3-AS1, DDX54, PLEKHA1, AQP11, SCARNA17, KIF1C, ABLIM2,
LRIG3, ACAP3, TP53I11, SNORA52, THAP3, XPNPEP3, RPS15AP10, GCDH, SLC25A27, RGL4, SLC39A10, SNORA16A, PSMD1, GJD3, FBXL15, EFNB1, SRSF2, PTCH1, RAI1, AUP1, PLCD3, TBC1D24, SNORA29, KRT8, SPRYD4,
LINC01011, FAM43A, HIBCH, RESF1, CKB, SLC66A2, HSD17B4, SYBU, ICOSLG, MAP2K3, RGMB, SCARNA13, RAP1GAP2, PTPN3, SNORD101, LOC284009, ALDH3A2, PEX7, SPATA13, CD320, MEX3D, SERBP1, BMS1, SPATA33, CTBP1,
PPRC1, CTBP1-AS, NET1, FBXL19-AS1, OSBPL7, SMAGP, TMEM141, LONP1, ESRRA, GPD1L, SEMA4G, ENTR1, MFSD11

Low expression (743):
RGS19, POT1, DNAJC18, ZCRB1, RDX, MNAT1, CD83, BBS5, FXR1, DMXL2, RHNO1, NRDC, MIR1915HG, CRNDE, MYO5A, FBXO11, IK, VIRMA, WDTC1, PIP5K1A, CPNE2, SMIM30, ZNF548, MR1, ZNF10,
GPN1, LONRF1, ACTR10, CWF19L2, HSF2BP, FAM220A, TAF1B, INTS6L, ZBTB10, ZNF605, SNAPIN, IGDCC4, NICN1, ICA1L, TTC21B, BTN2A2, DIP2C, PLEKHG2, STARD3NL, TRAFD1, DNAJB5, ZNF420, ZNF140, CETN3, PTPN9,
IRX5, PRSS27, FKBP3, RNF181, PRR11, TBKBP1, BTN2A1, HECW2, PHOX2A, MEX3B, PBX3, NFE2L1, ORAI2, TCEA2, DPF1, NR3C1, SMAP1, ZBTB46, CHN1, MEIS2, FRK, APOC1, SPECC1, NSMCE2, SPMIP4,
SCHIP1, TOGARAM1, SYNJ1, B3GAT2, TTF1, CHST11, IQCJ-SCHIP1, HYLS1, OAZ2, HIKESHI, PTPRN, VAV2, HDAC9, AMZ2, BTF3L4, GRIP1, PAIP2, KLHL5, HECTD2, IFT80, DEGS1, PLEKHH2, NXPH4, GAREM2, UBE2Q2P1,
CIRSR, TMEM45A, QKI, SKIC3, MED12L, TSPAN10, RTN2, ODAD4, SPAG16, GPRIN1, LOC100506844, TMOD2, YPEL5, TCTN1, RPS6KC1, SYNGR1, SLC38A6, SOAT1, PFN4, MIR3655, NT5C1B-RDH14, RDH14, SEC22A, CEBPZ, ADAM22,
CHST14, VCF1, WHAMMP3, ELOC, TXNDC9, NXPE3, SCN8A, SAMTOR, TM2D1, CERK, RAB14, SYT15, ATP6V1C1, CERCAM, TRPC1, OPRL1, BDH2, PHTF1, ZDHHC2, THBS3, DNMT3A, SPATC1L, RASSF8, TTK, BACE1-AS,
RPA3, ZNF547, ERFE, BTN2A3P, APBB1, PFDN4, ATP5MF, FBXO15, C2orf81, TRAPPC2B, H4C3, CDH26, CTSL, TANC2, DEMA1, RIT1, MT-TL1, ZNF449, GFOD3P, POLE4, MYEF2, TECTA, ZKSCAN5, OSBPL11, OBSL1,
TMEM225B, SCNM1, SKA2, TNFAIP8L2-SCNM1, DDIT3, ARPC3, KIF3C, MAP3K12, ZNF530, CEP112, GPRC5B, ZC3H12C, WDR26, MRPL9, ARL2BP, IFRD1, FBXL2, KDM6A, SLC26A10P, CLNS1A, THAP11, SGCE, TRIM23, MYO15A, GTF2H5,
CBX6, RAB31, LOC643770, CNIH2, APH1B, NLGN3, SPATA24, CDK17, BRSK1, DDX59, VEGFB, RARS2, POLR3C, TMEM237, FIP1L1, FAAP24, NREP, TMEM254-AS1, DTX3, DYNC2H1, REEP2, RIMKLB, MGAT5B, PSMC2, CATSPERE,
CUL2, TMEM209, FBXO43, DLX1, SHROOM2, SPINDOC, GNB5, CUTC, GIT2, TM4SF19-DYNLT2B, ZNF512B, IFT25, VPS8, CRIPT, ATP8B2, FAM78A, BCAS3, ETAA1, ST3GAL3, ZNF223, TPST1, ANKRD33B, SAE1, TBC1D25, PRKAR2B,
COQ10A, ZIC2, HCG11, H3C2, EIF2B3, LOC374443, GRIK5, TMOD1, ZCCHC24, UVRAG, ZC3HC1, DGUOK, TLCD5, TTC7B, SEPTIN3, PCLO, SEPTIN7, SCAMP5, SRGAP2, CERS5, RAB3GAP2, DSN1, FAM171A2, TMEFF1, LOC100134091,
PJA2, COL9A2, CALHM2, FERMT2, DYNC1I2, TIAM1, SRGAP2B, GGT7, CEP63, H4C8, ZFAND2A, UBA2, MDGA1, MTCL2, SLC24A5, BACE1, ERCC4, H2BC6, BAX, NFATC1, HDGFL3, SLC12A5, FBXW11, TMPRSS6, LTBP2,
IFT70B, BBIP1, TBCEL, HLA-L, PPP2R3A, LIMD2, ITPR1, MYL6B, PFDN5, WDR54, ATP6V1B1, USP15, ZNF346, FUZ, MTNAP1, ZNF211, JAZF1, MYO1F, DNAAF9, ARID4B, ADORA2A, AAR2, ADAM17, TMCC2, ZNF304,
TP53BP2, ZFAT, DBN1, DAPK1, FZD2, DRAM2, SMARCAL1, BOLA3-DT, JPX, PRICKLE2, FAXC, PRXL2C, AMOTL1, PEA15, SF3B6, BLOC1S5, OAZ3, NKAIN1, KIFAP3, SKIDA1, WDR70, NCK1, PPP4R4, SEC31A, HLTF,
ZNF182, BCAP29, NCOA3, FARP1, WASHC4, SLC7A2, SIRT4, GAB1, LOC642236, DTNB, SETD9, MED19, ZSCAN21, ABL2, CDC27, CSDE1, GDAP1, CEP85L, ETNK2, DYNLRB1, LEMD2, PRKAR2A-AS1, LENG1, DDX27, SPACA9,
GALNT18, RAD50, C8orf76, SCAPER, PRICKLE1, PPP2R1A, NLGN2, SLC35A5, AKAP6, NXN, CHM, BLVRA, APLP1, HBP1, ZNF222, FRG1BP, RNF139, NUTM2A-AS1, OSTM1, SNHG33, TOR1AIP1, PAPOLG, SOCS1, RAD17, MT-TM,
CLPTM1L, SHISA4, ZNF34, RECK, FGFR1, SLC35B4, MAD2L2, HVCN1, RNF5, WEE2-AS1, SCN1B, PTRHD1, ANKRD13A, TLK2, LOC440600, KLF9, UBA6-DT, BCL2L13, OPTN, ZNF655, GPLD1, DPF2, ARHGEF25, SEC63, GPNMB,
LIPA, TMEM263, KHDC1, GNG4, SMC6, ELMO2, AGAP2, ATOX1, TNXB, ANKS1B, KAT7, CNIH4, XRN1, ZFAND3, TMEM116, EMC3, TP53INP2, GPRASP2, PIK3CA, PPOX, DUS4L, SLC36A4, KATNAL1, ENDOV, SHOX2,
KCND1, ATP5F1E, RMDN1, MARCHF7, CENPBD1P, RAB29, ASB8, WASHC3, STK16, ZNF284, PLXND1, GABBR1, EFCAB7, PIAS1, C19orf12, CERS4, RBX1, CZIB, SBF2-AS1, CARMIL2, FLT3LG, LOC730257, TOP2A, CPSF4L, ZKSCAN2,
ETS1, DYNLT2B, AGAP2-AS1, ZACN, CCDC90B, AGA, TICAM2, IKBIP, CCDC71L, DIRAS1, CETN2, BKGD, TERF2IP, LOC100287896, DHX40, BEND7, GABARAPL2, DNTTIP1, ARL14EP, A1BG, TRAM2-AS1, FBXO27, GUSBP1, MT-TF, COL5A2,
PSMG3-AS1, HCFC2, SCD5, ZNG1E, TMEM67, CUL1, LINC01140, CYP27B1, GJC1, LOC646214, PNMA2, GALNS, NKAP, TFE3, TLR1, LIPT2, SYN1, RNF146, SLC4A3, GPR156, HOMER2, ZCWPW1, NTAN1, IRF9, CCDC88A,
SYDE2, NUAK1, ZHX1-C8orf76, ZFR, SOCS5, CCND3, KIAA0319L, DCTN3, PARP6, FGD1, PEX19, COPZ2, NFKBIL1, BIRC2, NDUFC2, ITGB3BP, KCNE2, MORN2, RP9, DNAL4, IFT52, SLC29A4, LINC03124, ALG10B, RNF14,
APOE, HEG1, SNURF, FAM184A, LINC00294, LINC00933, TMEM254, TBC1D31, C6orf62, B4GALNT1, KDM4D, NUCKS1, GNAO1, H2BC18, CARD8-AS1, SNRNP27, CCT6B, FLYWCH2, CCDC87, CPLANE1, ZNF559, MSH6, ZNF772, SNRPN, GSDME,
VAMP4, HADHB, C5orf15, BID, RTF2, COX6C, FBXL9P, ANAPC13, GPATCH11, AIP, PIK3CD, MYH10, PMM1, SGTB, SCRN3, INTS6, C1orf56, WNT5B, SEC61G, UTP23, MECP2, KIF23, CEP290, TPRKB, ATP11C,
UNC50, KBTBD2, FAM229B, ZFYVE1, LIX1L, RNF113A, EFCAB13, CLDND1, FZD1, MYNN, ZNF148, VAMP7, FRMD6, ASB3, ZNF281, ZBED8, SYNM, MED27, LARP7, ARL4D, SRRM3, ZNF134, ZNF264, MFAP3, ELOA-AS1,
RAB2B, SNX6, CCNK, RGS20, CAMK2N2, GPR75-ASB3, CHRM4, VASH1, ZMYM5, ANXA6, PSMD10, TRMT1L, ZNF543, GTF2E1, STON1, OSMR, FAM168A, EEF1A2, DNAI7, SNAPC1, YIPF5, GUSBP4, BNIP1, USP11, XRRA1,
RC3H2, ACOT8, MPV17, RTL8C, CUL4B, AKT3, PMS2P2, ASAP3, NSFL1C, GLUD2, RAB6B, GFPT2, MT-TV, CCDC136, MORF4L1, LOC100130027, ALG6, ATP6V1H, PLA2G4C, DIAPH3, TRIP4, MT-TS1, PHF1, SOCS2, ZFP69,
OSGIN2, PDZD11, FBLN1, NT5C3B, ZNF529, HMGN2P46, KLHL3, BCKDK, FTCDNL1, ROBO3, VPS45, NDUFV2, IRF2BPL, AZI2, CDCP2, SNX4, DLG5-AS1, SRCIN1, IFIT1, PIP4K2B, ZFP1, VPS28, BRMS1L, TSNAX-DISC1, VIPAS39,
SOS2, SEM1, PIPSL, RAB3GAP1, CNOT4, SMARCA1, RNF185, SLC4A1AP, TMEM14B, AK8, RIOK3, SLC39A11, LRRC8C, NIM1K, RUMY4, ANKRD34A, IFT70A, MIR1825, CRYZL1, PGM1, RECQL, PPP2R3C, LGALS1, RRAGC, PEG10,
WHAMMP1, LMAN2L, MT-TW, ZC3H3, OBI1, APPBP2, H2BC4, DENND4A, CCDC15, TOB2P1, DCTN2, MPP2, TMEM169, VPS11, GSK3B, DLX4, UCP2, RWDD1
